GO term: regulation of cartilage development
Species: Mus musculus
Database: Gene Ontology annotations
Description: Any process that modulates the rate, frequency, or extent of cartilage development, the process whose specific outcome is the progression of the cartilage over time, from its formation to the mature structure. Cartilage is a connective tissue dominated by extracellular matrix containing collagen type II and large amounts of proteoglycan, particularly chondroitin sulfate.
Identifier: GO:0061035
Parent terms: is a regulation of multicellular organismal development
Regulates: regulates cartilage development
Child terms with annotated genes: regulation of chondrocyte differentiation (59); positive regulation of cartilage development (37); negative regulation of cartilage development (32)
Aspect: biological process
Evidence codes: IDA direct assay; IEA electronic annotation; IMP mutant phenotype

Genes annotated directly (6):
- Bmp2 (bone morphogenetic protein 2): involved in, IEA
- Bmp4 (bone morphogenetic protein 4): acts upstream of or within, IDA PMID:20501701 | involved in, IEA
- Kat2a (K(lysine) acetyltransferase 2A): involved in, IMP PMID:30424580
- Scx (scleraxis scleraxis bHLH transcription factor): involved in, IMP PMID:18802027
- Smpd3 (sphingomyelin phosphodiesterase 3, neutral): acts upstream of or within, IMP PMID:24505141
- Tgfb1 (transforming growth factor, beta 1): acts upstream of or within, IDA PMID:20501701

Further genes annotated to more specific terms (73):
Adamts12, Adamts7, Axin2, Bmp1, Bmp10, Bmp6, Bmpr1b, Bmpr2, Ccn1, Ccn2, Ccn4, Chadl, Ctnnb1, Ctsk, Efemp1, Fgf18, Frzb, Gdf2, Gdf5, Gdf6, Glg1, Gli2, Gli3, Grem1, Hoxa11,
Hoxd11, Idua, Lep, Lnpk, Loxl2, Ltbp3, Maf, Mboat2, Mdk, Mkx, Mustn1, Nkx3-2, Nog, Nr5a2, Pkdcc, Por, Prkg2, Ptger1, Ptger4, Pth, Pthlh, Ptpn11, Rara, Rarb, Rarg,
Rela, Rflna, Rflnb, Runx2, Scin, Shox2, Six2, Smad1, Smad3, Smad7, Snai2, Sox5, Sox6, Sox9, Tapt1, Tgfb2, Tgfbr1, Thrb, Trps1, Wnt5a, Wnt9a, Zbtb16, Zfp219
